Gene set: G-361
Species: Homo sapiens
Database: Harmonizome dataset COSMIC Cell Line Gene CNV Profiles
Description: Homo sapiens (human); skin; malignant melanoma cell line; established from a 31 year old caucasian male. (BRENDA Tissue and Enzyme Source Ontology, BTO_0001584)
Set type: cell line
Association: gene-cell line associations by copy number variation of gene across cell lines
Measurement: copy number variation by microarray

Low copy number (9):
OR52N5, GSTTP2, LOC391322, GSTT1, PSG4, LOC284344, CES1P1, OR52N1, BTNL3
